# TG(22:5(7Z,10Z,13Z,16Z,19Z)/22:1(13Z)/22:5(7Z,10Z,13Z,16Z,19Z))

Organism: Homo sapiens
Source: Harmonizome dataset HMDB Metabolites of Enzymes
Set type: metabolite
Association: protein-metabolite associations by manual literature curation
Measurement: association by literature curation

Genes (34):
- APOA1 (apolipoprotein A1)
- APOA4 (apolipoprotein A4)
- APOA5 (apolipoprotein A5)
- APOB (apolipoprotein B)
- APOC3 (apolipoprotein C3)
- APOE (apolipoprotein E)
- CD36 (CD36 molecule (CD36 blood group))
- CEL (carboxyl ester lipase)
- CES1 (carboxylesterase 1)
- CETP (cholesteryl ester transfer protein)
- CPT1A (carnitine palmitoyltransferase 1A)
- CPT1B (carnitine palmitoyltransferase 1B)
- CPT2 (carnitine palmitoyltransferase 2)
- DGAT1 (diacylglycerol O-acyltransferase 1)
- DGAT2 (diacylglycerol O-acyltransferase 2)
- LIPA (lipase A, lysosomal acid type)
- LIPC (lipase C, hepatic type)
- LIPE (lipase E, hormone sensitive type)
- LIPF (lipase F, gastric type)
- LIPG (lipase G, endothelial type)
- LPL (lipoprotein lipase)
- MGLL (monoglyceride lipase)
- MOGAT1 (monoacylglycerol O-acyltransferase 1)
- MOGAT2 (monoacylglycerol O-acyltransferase 2)
- MOGAT3 (monoacylglycerol O-acyltransferase 3)
- MTTP (microsomal triglyceride transfer protein)
- P4HB (prolyl 4-hydroxylase subunit beta)
- PLB1 (phospholipase B1)
- PNLIP (pancreatic lipase)
- PNLIPRP1 (pancreatic lipase related protein 1)
- PNLIPRP2 (pancreatic lipase related protein 2 (gene/pseudogene))
- PNPLA3 (patatin like domain 3, 1-acylglycerol-3-phosphate O-acyltransferase)
- PNPLA4 (patatin like domain 4, phospholipase and triacylglycerol lipase)
- SLC27A1 (solute carrier family 27 member 1)

Link: http://www.hmdb.ca/metabolites/HMDB55843
